# GO0010833 telomere maintenance via telomere lengthening

Organism: Homo sapiens
Source: miEAA, miRWalk GO mature

microRNAs (7):
hsa-let-7b-5p, hsa-miR-100-5p, hsa-miR-122-5p, hsa-miR-16-5p, hsa-miR-26b-5p, hsa-miR-27a-3p, hsa-miR-590-3p
